NONMMUG005232
Mus musculus, miEAA, NPInter precursor

microRNAs (4):
mmu-mir-122 mmu-mir-222 mmu-mir-23a mmu-mir-23b
